MMP11 (Homo sapiens): relations recorded in MSigDB transcription factor motif sets

MMP11 has its expression controlled by FOXC1; HNF1A; MAX; MYC; MYOD1; NR3C1; PAX4; SMAD4; TCF3; TFCP2.